SMBVL
Caenorhabditis elegans, WormBase anatomy annotations

Ring motor neuron/interneuron, has a posteriorly direct ed process that runs sublaterally

Identifier: WBbt:0004974
Parent terms: is a SMB; is a head neuron; is a embryonic cell; part of ventral ganglion (ant)

Genes expressed here (24):
- ceh-89 (Homeodomain-only protein): WBPaper00060123 | enriched, WBPaper00061340
- unc-17 (Vesicular acetylcholine transporter unc-17): WBPaper00049020
- odr-2 (Homolog of Odr-2 (Two);Protein quiver;Protein sleepless): WBPaper00004498
- flp-12 (FMRF-Like Peptide): WBPaper00024197; WBPaper00048472; WBPaper00060815
- zfh-2 (Zinc Finger and Homeobox;Zinc finger homeobox protein 4;Zinc finger protein): WBPaper00060123 | enriched, WBPaper00061340
- unc-42 (Homeobox protein unc-42): WBPaper00003555; WBPaper00049020 | enriched, WBPaper00061340
- unc-7 (Innexin;Innexin unc-7): WBPaper00034741
- ceh-24 (Homeobox protein ceh-24): WBPaper00003015; WBPaper00050847; WBPaper00060123; 1 more | enriched, WBPaper00061340
- fax-1 (Nuclear hormone receptor family member fax-1): uncertain, WBPaper00026828
- efn-2 (Ephrin RBD domain-containing protein): WBPaper00044067 | enriched, WBPaper00061340
- acr-15 (Acetylcholine receptor subunit alpha-type acr-15): uncertain, WBPaper00028761
- sox-3 (Transcription factor sox-3): WBPaper00047042 | enriched, WBPaper00061340
- lin-41 (Protein lin-41): WBPaper00061922
- dma-1 (LRRCT domain-containing protein): uncertain, WBPaper00040470
- ceh-44 (Homeobox protein cut-like ceh-44): WBPaper00060123 | enriched, WBPaper00061340
- unc-9 (Innexin;Innexin unc-9): WBPaper00034741
- lim-4 (LIM/homeobox protein lim-4): WBPaper00048472; WBPaper00049020; WBPaper00060123; 1 more | enriched, WBPaper00061340
- vab-8 (Kinesin-like protein vab-8): WBPaper00003058
- cho-1 (High-affinity choline transporter 1): WBPaper00049020; WBPaper00060815
- unc-8 (Degenerin unc-8): WBPaper00060815 | enriched, WBPaper00061340
- unc-29 (Acetylcholine receptor subunit beta-type unc-29): uncertain, WBPaper00042229
- exc-7 (RRM domain-containing protein): WBPaper00058767
- nlp-49 (Neuropeptide-Like Protein): WBPaper00055247
- hecw-1 (E3 ubiquitin-protein ligase hecw-1): partial, WBPaper00044287

Genes expressed here: WBPaper00060123 (14):
ceh-100, ceh-18, ceh-21, ceh-30, ceh-38, ceh-39, ceh-41, ceh-48, ceh-58, ceh-74, ceh-82, ceh-88, cog-1, vab-3

Genes expressed here: WBPaper00060815 (4):
lad-2 ser-2 glr-4 acr-2

Genes expressed here: enriched, WBPaper00061340 (291):
ser-6, R02D5.1, casy-1, marc-5, Y53F4B.43, lgc-47, sbt-1, pbo-4, nlp-64, unc-130, iglr-3, jnk-1, B0286.1, W04A8.4, glr-1, F45E1.1, F13E9.11, cpd-2, ZC487.1, tsp-14, B0250.18, trpp-9, K12H6.9, inx-1, col-108,
arrd-4, C27B7.9, F33E2.10, Y73B6BL.270, vhp-1, nlp-9, Y82E9BL.2, blos-8, W05H12.1, Y6G8.16, nssp-40, lim-9, jip-1, Y87G2A.25, hil-7, cfz-2, T04F8.9, F44F4.15, cdh-4, frm-3, syg-1, T13C5.6, tsp-7, F26F12.3, Y54E10BL.3,
uev-1, T28D9.1, irld-47, unc-76, str-81, sng-1, dsh-1, H11E01.3, srsx-16, nlr-1, srx-80, gpc-2, mfsd-6, F48E3.6, lntl-1, C16D9.6, hmg-11, nlp-57, C17H12.3, unc-24, fut-4, cmd-1, F10C2.3, taf-7.2, W03D8.9,
nca-2, F58H1.5, F29B9.12, acly-2, F15G9.1, bkip-1, fbxb-77, magu-3, C54F6.5, Y71F9B.13, zig-9, ric-19, igcm-4, hot-8, cdh-9, ncs-2, F38B6.6, Y73F8A.5, ZK265.7, eva-1, T08G11.3, gpr-158, ctbp-1, oxy-5, fbxa-167,
lin-2, rga-9, B0361.11, sra-17, nmtn-1, nssp-52, sto-2, cls-3, iglr-1, msh-5, C17H12.12, hmr-1, pod-1, calf-1, kvs-2, ZC443.3, Y51F10.4, C05E11.3, ZK1010.10, R12B2.8, F47B10.8, fkb-8, K09F5.6, tiam-1, acr-14,
cest-3, chil-20, pes-23, C13F10.1, sra-11, oig-5, K08D8.6, hda-11, unc-115, F52B10.3, C29H12.6, ZK177.1, C56G2.4, clc-25, twk-30, sdn-1, tbc-7, ZK287.1, acc-1, cank-26, C36B1.11, F16B3.3, hst-3.2, T16A9.5, bug-1,
glr-5, F10E7.9, jkk-1, tppp-1, lfi-1, F29A7.4, C31H1.1, max-1, F55C10.5, tag-180, T05B11.7, K07C11.7, Y110A2AL.4, C42D4.18, eat-16, C03A3.1, lrch-1, cutl-26, spig-12, nrx-1, M195.2, mab-20, R04E5.7, acy-1, F46B6.2,
hum-5, his-35, snt-4, unc-3, F18E3.11, fem-1, ZK6.8, nssp-60, T19C3.3, K08C9.5, rpy-1, unc-69, F28E10.1, C04E7.3, gbb-1, sol-2, T23F2.3, cdh-1, F47D12.3, F36H1.11, Y32H12A.8, gap-2, slc-17.1, fbxb-119, gpb-1,
rab-19, fbxb-63, M176.5, lgc-52, sulp-2, F21D9.11, ZK742.6, ZC443.4, Y32H12A.6, F21D5.9, hsp-70, T10B5.4, vtip-1, Y34D9A.8, egl-46, T25F10.3, gpa-9, Y106G6G.4, wrk-1, F38B6.3, hlh-13, W01B6.3, ccdc-149, nlf-1, lelo-3,
flp-5, rmd-6, T27A10.2, F17C8.3, rilp-1, pmp-3, apt-9, R07A4.2, his-37, unc-58, Y48E1C.2, C11H1.7, zag-1, agr-1, C11D2.3, C09F5.3, nlp-56, bris-1, Y57G11C.22, hinf-1, cest-19, lron-5, aqp-7, sad-1, Y17G9B.2,
F39B2.3, F54E4.3, tsp-20, aptf-2, mab-21, Y64G10A.7, fkh-2, H43I07.4, rig-6, his-41, K12H6.4, nssp-30, B0228.1, ceh-9, sul-1, fmi-1, cpna-5, math-15, nssp-23, irld-24, syg-2, rsf-1, ben-1, C31H5.5, npr-22,
syd-1, lipl-4, unc-1, Y67A10A.7, Y51H4A.1, C15C8.5, C10A4.3, rig-5, F56F10.2, far-1, ptp-3, C05D10.4, F23A7.1, nhr-190, unc-53, Y32H12A.7
